myeloid leukocyte differentiation
Danio rerio, ZFIN single-gene phenotypes, by affected structure or process

The process in which a relatively unspecialized myeloid precursor cell acquires the specialized features of any cell of the myeloid leukocyte lineage.

Identifier: GO:0002573
Synonyms: myeloid leucocyte differentiation
Parent terms: is a leukocyte differentiation; is a myeloid cell differentiation
Child terms with annotated genes: monocyte differentiation (1); macrophage differentiation (7); osteoclast differentiation (2); granulocyte differentiation (39)
Aspect: biological process

Genes whose perturbation gives this phenotype (5):
- ak2 (adenylate kinase 2): (decreased process quality) EKW + MO2-ak2 ZDB-PUB-150708-3
- med12 (mediator complex subunit 12): (process quality) i114Tg + MO2-med12 ZDB-PUB-110914-17
- nfil3 (nuclear factor, interleukin 3 regulated): (disrupted) zdf11Tg + MO1-nfil3 ZDB-PUB-120510-5
- plcg1 (phospholipase C, gamma 1): (disrupted) plcg1<rj100/rj100> (TU) ZDB-PUB-121214-3; (disrupted) WT + MO4-plcg1 ZDB-PUB-121214-3
- prpf8 (pre-mRNA processing factor 8): (disrupted) prpf8<gl1/gl1> ZDB-PUB-130708-8

Further genes annotated to more specific terms (46):
ihha, eif2b3, unm_sm1304, gata1a, csf3r, rnf4, sbds, unm_sm1272, unm_sm1038, irf2bp2a, cebpa, unm_sm1266, ptch2, nlrc3l, unm_sm683, unm_sm1258, rraga, lamtor4, unm_sm1299, unm_sm1262, runx1, unm_sm73, unm_sm1402, unm_sm1216, unm_sm1383,
unm_sm1427, unm_sm1285, unm_sm1341, spi1b, unm_sm1296, slc7a7, unm_sm1382, alas1, myb, unm_sm1303, unm_sm625, unm_sm1288, cebp1, naca, mpx, gfi1aa, unm_sm1480, nelfb, unm_sm1403, unm_sm86, unm_sm1391
